CTCF (CCCTC-binding factor)
Homo sapiens, ChEA3 tissue library, all tissues

Content: genes co-expressed with the factor in samples of this tissue

Co-expressed genes (300):
FANCA, ZBTB7B, OR7E33P, MPHOSPH8, COX17P1, TPT1P7, RPS27P29, LMNB1, ARHGEF28, HNRNPD, RCC2, LINC02881, UBTF, ILF3, INCENP, HNRNPA2B1, HNRNPA3, USP7, SSRP1, AC113404.1, MKI67, EIF3A, NASP, ARHGAP11A, SMARCC1,
CDC25A, TPX2, CKAP5, HNRNPU, KPNB1, NSD1, MCM3, RPS4XP23, CDCA5, TCF3, RAD21, SERBP1, LARP1, NCAPD2, MYBL2, PARP1, CHD4, TMPO, CNOT1, HNRNPAB, MED1, SMC2, KDM3B, NUP210, KIFC1,
PPP4R3A, SFPQ, SMC1A, MCM4, SMC4, XRCC5, NSD2, NUSAP1, PTBP1, DEK, RPS4XP7, QSER1, NUCKS1, CHAF1A, EIF4B, SYNCRIP, NDC1, SMARCD1, TACC3, TOP2A, TRRAP, HNRNPA0, LIG1, NCAPG2, TIMELESS,
MCM7, GATAD2A, PABPC1, POLA1, SUPT16H, NUP205, HCFC1, HMGB2, HNRNPL, PSIP1, NCAPD3, XPO1, SEPHS1, NCAPG, TYMS, FUS, SNRNP200, KHSRP, YBX1, HDGF, HNRNPUL1, SPAG5, KIF14, BUB1B, HNRNPM,
DAZAP1, TRIM28, ZFC3H1, DIDO1, GTF3C4, DHX9, NUP153, HASPIN, TOPBP1, NCAPH, AURKA, LMNB2, SKA3, RFWD3, HEATR1, PRPF8, PSPC1, DHX15, ASPM, HUWE1, EIF3B, CPSF7, KIF4A, G3BP1, CCNA2,
NAA50, ARHGAP19, FEN1, RYBP, NONO, ANP32B, TOP1, E2F8, KIF23, HNRNPUL2-BSCL2, NUP50, CDCA7, BUB1, PRKDC, TCF20, ORC1, PCNT, FOXJ2, DSN1, IPO5, KHDRBS1, TWNK, U2AF2, PEBP1P2, TRIM71,
FANCI, SP1, KIF15, HNRNPF, PPP1CC, NEMP1, ATAD2, BLM, KIF22, CBX2, TICRR, MCM2, SF3B3, IPO7, RIF1, MGME1, HSPD1, PPM1G, FOXM1, POM121, KIF11, XRN2, PCNA, HMGB3, CTR9,
SAE1, EIF1AX, RRM2, ACIN1, TPR, USP1, PLK4, NPM1, SF3A1, SRSF1, LIN28A, EIF3C, MDC1, MDN1, TAF15, ANP32A, PAICS, DDX42, SMC3, GCN1, DDX21, HMGN5, CENPF, EIF4G1, CENPE,
WDHD1, RAD54L, PCDHGA10, BAZ1B, MED26, MSH2, CDCA2, PBX2, SETD1A, U2SURP, BUD13, RPL23AP34, ATP10A, CYB5D2, ADNP2, PFAS, CS, TFDP1, SUZ12, ATXN1L, RUMY4, ESPL1, MASTL, DHX33, CDCA8,
RACGAP1, PSKH1, SIN3A, MTHFD1, SMPD4, RANBP2, RBM12, NOLC1, EXO1, KDM1A, PRRC2A, E2F3, DIAPH1, CIP2A, ZMYM3, MCM5, BIRC5, KIF20A, TNRC6A, RRP1B, TOP2B, CCNF, CAD, TRIM24, RFC3,
EEF1A1, NUCLEOLIN, TTC9, PRPF19, L1TD1, SRRT, RCC1, UBP1, JPT2, KIF2C, ZNF217, ECT2, IP6K3, GSPT1, RBM27, CDK5RAP2, SF3B2, RPA1, FBXO5, TRMT112P3, ERCC6L, RAVER1, NOP9, BCOR, NOP14,
MEPCE, SAMD1, SMARCD2, BCL9, EP400, PRC1, PLK1, DNMT3B, HNRNPUL2, PNN, PATZ1, GLYR1, XPO7, SINHCAF, H2AX, GINS1, TFAM, E2F4, SCAF8, MEN1, DEPDC1, FUBP3, RAD23B, CSNK2A1, PPP6R1
